Organism: Mus musculus
Source: miEAA, miRPathDB GO Biological process mature

microRNAs (2):
mmu-miR-503-5p, mmu-miR-664-3p

microRNA set: development of primary male sexual characteristics
